Gene list: Transient Ischemic Attack
Species: Homo sapiens
Database: Enrichr library GeDiPNet 2023
Set type: genes associated with a disease
Resource: http://gedipnet.bicnirrh.res.in/

Genes (54):
- ACTA2 (actin alpha 2, smooth muscle)
- ACTB (actin beta)
- ACTG1 (actin gamma 1)
- ACVRL1 (activin A receptor like type 1)
- ADORA1 (adenosine A1 receptor)
- ANGPTL6 (angiopoietin like 6)
- BAD (BCL2 associated agonist of cell death)
- C3 (complement C3)
- CALR (calreticulin)
- CASP9 (caspase 9)
- COL3A1 (collagen type III alpha 1 chain)
- CRELD1 (CRELD disulfide isomerase 1)
- CYCS (cytochrome c, somatic)
- ELN (elastin)
- ENG (endoglin)
- FBN1 (fibrillin 1)
- FOXE3 (forkhead box E3)
- GATA4 (GATA binding protein 4)
- GATA6 (GATA binding protein 6)
- GDF2 (growth differentiation factor 2)
- GLA (galactosidase alpha)
- HTRA1 (HtrA serine peptidase 1)
- HTRA2 (HtrA serine peptidase 2)
- ILK (integrin linked kinase)
- JAK2 (Janus kinase 2)
- KRAS (KRas proto-oncogene, GTPase)
- LMNA (lamin A/C)
- LOX (lysyl oxidase)
- MAT2A (methionine adenosyltransferase 2A)
- MFAP5 (microfibril associated protein 5)
- MPL (MPL proto-oncogene, thrombopoietin receptor)
- MYBPC3 (myosin binding protein C3)
- MYH11 (myosin heavy chain 11)
- MYLK (myosin light chain kinase)
- NDRG2 (NDRG family member 2)
- NR2F2 (nuclear receptor subfamily 2 group F member 2)
- PIGA (phosphatidylinositol glycan anchor biosynthesis class A)
- PRKG1 (protein kinase cGMP-dependent 1)
- SH2B3 (SH2B adaptor protein 3)
- SMAD3 (SMAD family member 3)
- SMAD4 (SMAD family member 4)
- SMARCAL1 (SNF2 related chromatin remodeling annealing helicase 1)
- SOD1 (superoxide dismutase 1)
- SOD2 (superoxide dismutase 2)
- SON (SON DNA and RNA binding protein)
- TET2 (tet methylcytosine dioxygenase 2)
- TGFB2 (transforming growth factor beta 2)
- TGFB3 (transforming growth factor beta 3)
- TGFBR1 (transforming growth factor beta receptor 1)
- TGFBR2 (transforming growth factor beta receptor 2)
- TGFBR3 (transforming growth factor beta receptor 3)
- THPO (thrombopoietin)
- TP53 (tumor protein p53)
- ZMPSTE24 (zinc metallopeptidase STE24)
